Organism: Saccharomyces cerevisiae S288C
Source: Saccharomyces Genome Database phenotype annotations

Genes whose perturbation gives this phenotype (1):
- DNM1 (dynamin-related GTPase DNM1): null, classical genetics, significant increases in heme trafficking rates between cytoplasm, nucleus and mitochondria PMID:32265272

Phenotype: small molecule transport: increased (heme)
Parent terms: is a small molecule transport: increased
